Organism: Homo sapiens
Source: GenCC gene-disease validity submissions

Genes (1):
- G6PC3 (glucose-6-phosphatase catalytic subunit 3): definitive (autosomal recessive, Ambry Genetics); definitive (autosomal recessive, ClinGen) PMID:17023421 PMID:17318259; strong (autosomal recessive, Labcorp Genetics (formerly Invitae)) PMID:285321 PMID:19118303; supportive (autosomal recessive, Orphanet) PMID:19118303 PMID:20799326; 1 more

Disease: autosomal recessive severe congenital neutropenia due to G6PC3 deficiency
Identifier: MONDO:0012930
